# Breg specific

Organism: Homo sapiens
Source: Enrichr library Enrichr Users Contributed Lists 2020
Set type: gene lists contributed by users
Resource: https://maayanlab.cloud/Enrichr

Genes (13):
- IL1RN (interleukin 1 receptor antagonist)
- CD274 (CD274 molecule)
- LTA (lymphotoxin alpha)
- IL6 (interleukin 6)
- IL2RA (interleukin 2 receptor subunit alpha)
- CD38 (CD38 molecule)
- IRF4 (interferon regulatory factor 4)
- GLRX (glutaredoxin)
- FASLG (Fas ligand)
- SOCS3 (suppressor of cytokine signaling 3)
- EGR3 (early growth response 3)
- AREG (amphiregulin)
- LRRC32 (leucine rich repeat containing 32)
